autosomal dominant nonsyndromic deafness 40
Saccharomyces cerevisiae S288C, Alliance of Genome Resources disease annotations

An autosomal dominant nonsyndromic deafness that has material basis in mutation in the CRYM gene on chromosome 16p12.

Identifier: DOID:0110566
Synonyms: autosomal dominant deafness 40; AUTOSOMAL DOMINANT NONSYNDROMIC HEARING LOSS 40; DFNA40
Parent terms: is a autosomal dominant nonsyndromic deafness
Evidence codes: IEA electronic annotation

Associated genes (1):
- YGL159W (uncharacterized protein): implicated via orthology, IEA based on CRYM (Hsa)
